negative regulation of receptor-mediated endocytosis involved in cholesterol transport
Homo sapiens, Gene Ontology annotations

Any process that stops, prevents or reduces the frequency, rate or extent of receptor-mediated endocytosis involved in cholesterol transport.

Identifier: GO:1905601
Synonyms: down regulation of receptor-mediated endocytosis involved in cholesterol transport; down-regulation of receptor-mediated endocytosis involved in cholesterol transport; downregulation of receptor-mediated endocytosis involved in cholesterol transport
Parent terms: is a negative regulation of intracellular cholesterol transport; is a negative regulation of receptor-mediated endocytosis
Regulates: negatively regulates receptor-mediated endocytosis involved in cholesterol transport
Aspect: biological process
Evidence codes: IDA direct assay; IGI genetic interaction

Genes annotated directly (5):
- ABCA2 (ATP binding cassette subfamily A member 2): acts upstream of, IDA (occurs in neuron) PMID:21810484
- MIR17 (microRNA 17): involved in, IDA PMID:23285084
- MIR185 (microRNA 185): acts upstream of, IGI with RNAcentral:URS00004176D4_9606 (occurs in hepatocyte) PMID:24296663; IGI with RNAcentral:URS00002367FA_9606 (occurs in hepatocyte) PMID:24296663
- MIR27B (microRNA 27b): involved in, IDA (occurs in hepatocyte) PMID:26520906
- PCSK9 (proprotein convertase subtilisin/kexin type 9): involved in, IDA (part of negative regulation of receptor-mediated endocytosis involved in cholesterol transport; regulates transport of low-density lipoprotein particle; part of negative regulation of receptor recycling; part of positive regulation of low-density lipoprotein particle receptor catabolic process; has input LDLR) PMID:22848640
